Amacrine cell:Eye
Homo sapiens, Enrichr library CellMarker Augmented 2021

Set type: marker genes of a cell type
Resource: http://biocc.hrbmu.edu.cn/CellMarker/

Genes (96):
ADAMTS19, BMP7, BRINP1, BTBD17, C2CD4C, CACNG4, CACNG7, CAMKV, CBLN1, CCDC177, CHST8, CNTFR, COL26A1, COL2A1, CRABP1, CTNND2, DCAF12L2, DCX, DPYSL5, ECEL1, EFNB3, EPHA7, FBN3, GAL3ST3, GAP43,
GDAP1L1, GRID2, GRIK3, GRIK5, GUCA1A, HCN4, HES3, HRH3, IGDCC3, IGFBPL1, IGLON5, KCNQ2, KIF1A, LINGO1, MAGEL2, MSI1, MYCN, NCAN, NKAIN1, NKAIN4, NLGN4X, OTX2, PCDH19, PCDH8, PCDHA1,
PCDHA11, PCDHA12, PCDHA2, PCDHA3, PCDHA6, PCDHA8, PCDHB2, PCDHB3, PCP4, PHF21B, PLPPR5, PRIMA1, PRR36, RCOR2, RGS8, RHBDL3, RIMS4, RND2, RPRM, SALL2, SALL3, SEMA5B, SLC7A3, SOX1, SOX2,
SOX3, SPSB4, ST8SIA2, STMN2, SYT4, SYT6, TACR3, TCEAL2, TCEAL5, TMEM151B, TMEM179, TMSB15A, TUBB2B, UNC5D, VANGL2, VAT1L, XKR7, ZDHHC22, ZIC3, ZMAT4, ZNF423
